Gene set: GOBP_MITOCHONDRIAL_TRANSLATIONAL_TERMINATION
Species: Homo sapiens
Database: MSigDB 2026.2.Hs, GO biological process
Description: mitochondrial translational termination
Exact source: GO:0070126

Members (6):
- GFM2 (GTP dependent ribosome recycling factor mitochondrial GFM2)
- MRPL58 (mitochondrial ribosomal protein L58)
- MRRF (mitochondrial ribosome recycling factor)
- MTRF1 (mitochondrial translation release factor 1)
- MTRF1L (mitochondrial translation release factor 1 like)
- MTRFR (mitochondrial translation release factor in rescue)
